Sickle cell S-other specified hemoglobin variant
Homo sapiens, Orphanet rare diseases and associated genes

Identifier: ORPHA:700107
Parent terms: is a Sickle cell disease due to hemoglobin S and a non-S/non-C hemoglobin variant

Associated genes (1):
- HBB (hemoglobin subunit beta): disease-causing germline mutation(s), PMID:23388674 PMID:34113458
